autosomal recessive intellectual developmental disorder 63
Homo sapiens, Alliance of Genome Resources disease annotations

An autosomal recessive intellectual developmental disorder that has material basis in homozygous mutation in the CAMK2A gene on chromosome 5q32.

Identifier: DOID:0081224
Synonyms: INTELLECTUAL DISABILITY, AUTOSOMAL RECESSIVE 63; mental retardation, autosomal recessive 63; MRT63
Parent terms: is a autosomal recessive intellectual developmental disorder
Evidence codes: IAGP association of genotype and phenotype

Associated genes (1):
- CAMK2A (calcium/calmodulin dependent protein kinase II alpha): implicated, IAGP
